Thrombocytopenia
Homo sapiens, Comparative Toxicogenomics Database

Identifier: MESH:D013921

Marker or mechanism genes (22):
- ALB (albumin): PMID 6734075
- ASPG (asparaginase): PMID 2187653
- CSF2 (colony stimulating factor 2): PMID 8297739
- CSF3 (colony stimulating factor 3): PMID 12085204, 7543699
- CYCS (cytochrome c, somatic): PMID 18345000
- ETV6 (ETS variant transcription factor 6): PMID 25581430, 25807284
- FCGR2A (Fc gamma receptor IIa): PMID 11588041
- GATA1 (GATA binding protein 1): PMID 16966598
- GP1BB (glycoprotein Ib platelet subunit beta): PMID 15213848
- GP9 (glycoprotein IX platelet): PMID 15225244
- HLA-A (major histocompatibility complex, class I, A): PMID 3459889
- IFNA2 (interferon alpha 2): PMID 10520005, 12620292, 15274073, 8886046
- ITGA2B (integrin subunit alpha 2b): PMID 15225244
- ITGB3 (integrin subunit beta 3): PMID 15225244
- ITPA (inosine triphosphatase): PMID 18662289
- MTHFR (methylenetetrahydrofolate reductase): PMID 19391036
- PECAM1 (platelet and endothelial cell adhesion molecule 1): PMID 10848805
- PF4 (platelet factor 4): PMID 10381515, 11588041, 15795722, 20162249, 8282825
- SPARC (secreted protein acidic and cysteine rich): PMID 27725143
- TNFRSF10A (TNF receptor superfamily member 10a): PMID 19652058
- WDR1 (WD repeat domain 1): PMID 17515402
- XDH (xanthine dehydrogenase): PMID 2510358

Therapeutic target genes (2):
- EPO (erythropoietin): PMID 8260696
- IL3 (interleukin 3): PMID 8202718
